Disease: hypokalemic periodic paralysis
Species: Danio rerio
Database: Alliance of Genome Resources disease annotations
Description: An autosomal dominant familial disorder characterized by recurrent episodes of skeletal muscle weakness associated with falls in serum potassium levels. The condition usually presents in the first or second decade of life with attacks of trunk and leg paresis during sleep or shortly after awakening. Symptoms may persist for hours to days and generally are precipitated by exercise or a meal high in carbohydrates. (Adams et al., Principles of Neurology, 6th ed, p1483)
Identifier: DOID:14452
Synonyms: familial hypokalemic periodic paralysis; familial periodic paralysis; HOKPP; HYPOKPP; HYPOPP; Periodic Paralysis- Hypokalemics
Parent terms: is a familial periodic paralysis
Evidence codes: IEA electronic annotation

Associated genes (10):
- cacna1sb (calcium voltage-gated channel subunit alpha1 Sb): implicated via orthology, IEA based on CACNA1S (Hsa), Cacna1s (Mmu)
- cacna1sa (calcium voltage-gated channel subunit alpha1 Sa): implicated via orthology, IEA based on CACNA1S (Hsa), Cacna1s (Mmu)
- asic1c (acid-sensing (proton-gated) ion channel 1c): implicated via orthology, IEA based on deg-1 (Cel)
- asic4a (acid sensing ion channel subunit family member 4a): implicated via orthology, IEA based on deg-1 (Cel)
- asic1b (acid sensing ion channel subunit 1b): implicated via orthology, IEA based on deg-1 (Cel)
- asic1a (acid sensing ion channel subunit 1a): implicated via orthology, IEA based on deg-1 (Cel)
- asic2 (acid sensing ion channel subunit 2): implicated via orthology, IEA based on deg-1 (Cel)
- asic4b (acid sensing ion channel subunit family member 4b): implicated via orthology, IEA based on deg-1 (Cel)
- scn4ab (sodium channel, voltage-gated, type IV, alpha, b): implicated via orthology, IEA based on SCN4A (Hsa), Scn4a (Mmu)
- scn4aa (sodium channel, voltage-gated, type IV, alpha, a): implicated via orthology, IEA based on SCN4A (Hsa), Scn4a (Mmu)
